Organism: Danio rerio
Source: Gene Ontology annotations
Aspect: biological process
Evidence codes: IBA biological aspect of ancestor

Genes annotated directly (3):
- ubc (ubiquitin C): involved in, IBA
- nedd8 (NEDD8 ubiquitin like modifier): involved in, IBA
- isg15 (ISG15 ubiquitin like modifier): involved in, IBA

Further genes annotated to more specific terms (276):
adrm1, afg2b, agap3, amfrb, amn1, anapc1, anapc10, anapc15, anapc4, anapc5, ankib1a, arel1, arih1, arih1l, ark2n, asb11, ascc3, bag6l, bap1, cacul1, ccnf, cdc20, cdc26, chfr, cnot4a,
cops3, crbn, cul2, cul3a, cul4a, cul4b, cul5a, cul5b, cyld, cyld2, cyld3, cyldl, dcaf12, dmac2, dtl, dtx3, dtx3la, dtx4b, ecrg4a, ecrg4b, enc1, fbxl15, fbxl16, fbxl18, fbxl20,
fbxl3l, fbxl5, fbxl7, fbxl8, fbxo10, fbxo22, fbxo38, fbxo4, fbxo44.1, fbxo45, fbxo48, fbxo9, fbxw11b, fbxw7, fem1a, fem1c, fzr1b, gid8a, gid8b, hace1, hectd1, hectd3, hecw1b, hecw2b, herc2,
herc3, herc56.2, herpud1, itchb, ivns1abpa, ivns1abpb, kbtbd12, kbtbd8, kcmf1, kctd13, kctd17, keap1a, keap1b, klhl10a, klhl12, klhl15, klhl17, klhl2, klhl20, klhl21, klhl24a, klhl26, klhl29, klhl3, klhl35,
klhl36, klhl38a, klhl38b, klhl40a, klhl40b, klhl41a, klhl41b, klhl5, klhl6, lnx1, LOC558876, lonp1, ltn1, maea, mdm2, mylipa, mylipb, nccrp1, ndfip1l, nedd4l, nemf, otud7a, otud7b, pcnp, pcyox1l,
pja2, ppp1r11, psmb10, psmb7, psmb9a, psmc3, psmc4, psmd1, psmd11a, psmd11b, psmf1, ptpn23a, ptpn23b, rad23ab, rad23b, ranbp10, ranbp9, rbbp6, rc3h1b, rhobtb3, rlim, rnf10, rnf111, rnf115b, rnf11b,
rnf14, rnf144aa, rnf144ab, rnf145a, rnf145b, rnf146, rnf151, rnf166, rnf167, rnf168, rnf181, rnf185, rnf19a, rnf19b, rnf213a, rnf216, rnf217, rnf25, rnf26, rnf34a, rnf34b, rnf41, rnf43, rnf5, rnf8,
sharpin, shrprbck1r, si:busm1-163l24.3, si:ch211-212k18.15, si:ch211-256e16.3, si:ch211-278j3.3, si:ch211-284e13.9, si:ch211-59o9.10, si:dkey-192l18.9, si:dkey-229b18.3, si:dkey-23n7.10, si:dkey-3h3.3, si:rp71-68n21.9, siah1, siah2l, skp2, smurf2, snf8, spop, spopla, spoplb, spsb3b, spsb4a, syvn1, tnfaip3,
tollip, trim2b, trim3a, trim3b, trip12, trip4, trpc4apb, uba1, uba6, ubap1, ubap1la, ubap1lb, ube2l3b, ube2s, ube2wa, ube2wb, ube3b, ube3c, ube3d, ube4a, ube4b, ubr1, ubr2, ubr3, ubxn11,
ubxn2a, uhrf1, usp10, usp11, usp12b, usp15, usp18, usp19, usp21, usp24, usp25, usp28, usp2a, usp2b, usp3, usp31, usp32, usp34, usp36, usp38, usp4, usp40, usp42, usp43a, usp43b,
usp47, usp49, usp5, usp53a, usp53b, usp54a, usp54b, usp7, usp8, usp9, vcp, vps25, vps36, vps37ba, vps37d, wdr81, wwp1, wwp2, zmp:0000000524, zmp:0000000662, znf574, znf598, znrf1, znrf2b, znrf3,
zranb1b

GO term: modification-dependent protein catabolic process
The chemical reactions and pathways resulting in the breakdown of a protein or peptide by hydrolysis of its peptide bonds, initiated by the covalent modification of the target protein.
Identifier: GO:0019941
Synonyms: modification-dependent protein breakdown; modification-dependent protein catabolism; modification-dependent protein degradation; modification-dependent proteolysis; modification-initiated protein catabolic process; modification-initiated protein catabolism
Parent terms: is a protein catabolic process; is a modification-dependent macromolecule catabolic process
Child terms with annotated genes: ubiquitin-dependent protein catabolic process (274); prenylated protein catabolic process (1); oxidation-dependent protein catabolic process (1)
